Hnf1a (HNF1 homeobox A)
Mus musculus, DoRothEA

Confidence scale: A (highest, curated) to E (lowest, predicted from motifs or co-expression)

Confidence A, positive mode of regulation (35):
Pdx1, Hnf4a, Slc22a19, Apoh, Igf1, G6pc1, Cyp7a1, Ugt1a7c, Crp, Ugt1a6a, Alb, Ins2, Slc22a30, Slc22a26, Cyp3a41a, Cyp3a57, Cyp3a16, Cyp3a25, Slc2a2, Ins1, Cdh17, Igfbp1, Mttp, Cyp3a11, Cyp3a59,
Slc22a28, Slc22a29, Cyp3a41b, Ugt1a6b, Ugt1a1, Cyp3a13, Cyp3a44, Mia2, Fgl1, Slc22a27
